negative regulation of prostaglandin biosynthetic process (GO:0031393)
Homo sapiens, miEAA, GO Annotations mature

microRNAs (4):
hsa-miR-132-3p hsa-miR-132-5p hsa-miR-204-5p hsa-miR-766-3p
